Organism: Homo sapiens
Source: miEAA, TransmiR Transcription factors precursor

microRNAs (3):
hsa-mir-12136 hsa-mir-4492 hsa-mir-4485

microRNA set: KDM3B
